Gene list: Adipose-L2-hMac3
Species: Homo sapiens
Database: Enrichr library Azimuth 2023
Set type: marker genes of a cell type
Resource: https://azimuth.hubmapconsortium.org/

Genes (9):
- PROS1 (protein S)
- ARBPJ
- CD163 (CD163 molecule)
- COLEC12 (collectin subfamily member 12)
- KCNMA1 (potassium calcium-activated channel subfamily M alpha 1)
- CELC10A
- FRMD4B (FERM domain containing 4B)
- CXCL10 (C-X-C motif chemokine ligand 10)
- NPL (N-acetylneuraminate pyruvate lyase)
